folliculitis
Mus musculus, Mouse Genome Informatics, Mammalian Phenotype annotations of single-gene genotypes

inflammatory reaction in hair follicles

Identifier: MP:0000376
Parent terms: is a abnormal hair follicle morphology; is a increased inflammatory response

Genes whose perturbation gives this phenotype (5):
- Ahr (aryl-hydrocarbon receptor): Ahr<tm1Gonz>/Ahr<tm1Gonz> PMID:9396142
- Ctsl (cathepsin L): Ctsl<tm1Alpk>/Ctsl<tm1Alpk> PMID:15154914
- Sharpin (SHANK-associated RH domain interacting protein): Sharpin<cpdm>/Sharpin<cpdm> PMID:8774148
- thnh: thnh/thnh
- Trex1 (three prime repair exonuclease 1): Trex1<tm1Tld>/Trex1<tm1Tld> PMID:22284419
